Organism: Homo sapiens
Source: Harmonizome dataset GeneRIF Biological Term Annotations
Set type: biological term
Association: gene-biological term associations from literature-supported statements describing functions of genes
Measurement: association by literature curation

Genes (12):
CBL GDF10 CNMD CHEK1 EPAS1 BCL2L11 EGF SOX9 ERRFI1 SPRY2 INHBA EGFR

Gene list: mig6
